Organism: Rattus norvegicus
Source: Gene Ontology annotations
Aspect: biological process
Evidence codes: ISO sequence orthology

Genes annotated directly (3):
- Pyroxd1 (pyridine nucleotide-disulphide oxidoreductase domain 1): involved in, ISO
- Rtcb (RNA 2',3'-cyclic phosphate and 5'-OH ligase): involved in, ISO
- Zbtb8os (zinc finger and BTB domain containing 8 opposite strand): involved in, ISO

GO term: tRNA exon ligation
An RNA exon ligation process that rejoins two exons of a pre-tRNA which has had the intron removed.
Identifier: GO:0000968
Parent terms: is a RNA exon ligation; part of tRNA splicing, via endonucleolytic cleavage and ligation
